Organism: Homo sapiens
Source: Harmonizome dataset HMDB Metabolites of Enzymes
Set type: metabolite
Association: protein-metabolite associations by manual literature curation
Measurement: association by literature curation

Genes (34):
- APOA1 (apolipoprotein A1)
- APOA4 (apolipoprotein A4)
- APOA5 (apolipoprotein A5)
- APOB (apolipoprotein B)
- APOC3 (apolipoprotein C3)
- APOE (apolipoprotein E)
- CD36 (CD36 molecule (CD36 blood group))
- CEL (carboxyl ester lipase)
- CES1 (carboxylesterase 1)
- CETP (cholesteryl ester transfer protein)
- CPT1A (carnitine palmitoyltransferase 1A)
- CPT1B (carnitine palmitoyltransferase 1B)
- CPT2 (carnitine palmitoyltransferase 2)
- DGAT1 (diacylglycerol O-acyltransferase 1)
- DGAT2 (diacylglycerol O-acyltransferase 2)
- LIPA (lipase A, lysosomal acid type)
- LIPC (lipase C, hepatic type)
- LIPE (lipase E, hormone sensitive type)
- LIPF (lipase F, gastric type)
- LIPG (lipase G, endothelial type)
- LPL (lipoprotein lipase)
- MGLL (monoglyceride lipase)
- MOGAT1 (monoacylglycerol O-acyltransferase 1)
- MOGAT2 (monoacylglycerol O-acyltransferase 2)
- MOGAT3 (monoacylglycerol O-acyltransferase 3)
- MTTP (microsomal triglyceride transfer protein)
- P4HB (prolyl 4-hydroxylase subunit beta)
- PLB1 (phospholipase B1)
- PNLIP (pancreatic lipase)
- PNLIPRP1 (pancreatic lipase related protein 1)
- PNLIPRP2 (pancreatic lipase related protein 2 (gene/pseudogene))
- PNPLA3 (patatin like domain 3, 1-acylglycerol-3-phosphate O-acyltransferase)
- PNPLA4 (patatin like domain 4, phospholipase and triacylglycerol lipase)
- SLC27A1 (solute carrier family 27 member 1)

Set: TG(22:5(4Z,7Z,10Z,13Z,16Z)/20:2n6/18:4(6Z,9Z,12Z,15Z))
Link: http://www.hmdb.ca/metabolites/HMDB55047
